Phenotype: heat sensitivity: normal
Species: Saccharomyces cerevisiae S288C
Database: Saccharomyces Genome Database phenotype annotations
Description: Sensitivity to temperatures that are higher than optimal growth temperature.
Child terms with annotated genes: heat sensitivity: normal (glucitol) (6); heat sensitivity: normal (sodium chloride) (2); heat sensitivity: normal (calcium dichloride) (2); heat sensitivity: normal (magnesium dichloride) (1); heat sensitivity: normal (calcium(2+)) (1)

Genes whose perturbation gives this phenotype (8):
- DPB2 (DNA polymerase epsilon noncatalytic subunit): reduction of function, classical genetics, elevated temperature (37°C), mutation does not confer temperature sensitivity in the BY genetic background in contrast to the W30 PMID:18245343
- ISW2 (DNA translocase): null, classical genetics, elevated temperature (37°C) PMID:10090725
- GUP1 (O-acyltransferase): null, classical genetics, glucose (2%), no change in temperature sensitivity relative to wt as opposed to the W303 background PMID:30184078; null, classical genetics, glycerol (2%), no change in temperature sensitivity relative to wt on the nonfermentable carbon source glycerol, as PMID:30184078
- PET18 (Pet18p): null, classical genetics, elevated temperature (37°C) PMID:12684875
- MOT1 (DNA-binding ATPase): reduction of function, heterozygous diploid, restrictive temperature (38°C) PMID:1312673
- CHD1 (chromatin-remodeling ATPase CHD1): null, classical genetics, elevated temperature (37°C) PMID:10090725
- ISW1 (chromatin-remodeling ATPase ISW1): null, classical genetics, elevated temperature (37°C) PMID:10090725
- YRB2 (Yrb2p): null, classical genetics, elevated temperature (37°C) PMID:16143306

Further genes annotated to more specific terms (7):
BCK1, CDC34, CDC53, PIK1, PLC1, SLT2, STT4
